Organism: Xenopus laevis
Source: Gene Ontology annotations
Aspect: cellular component
Evidence codes: IEA electronic annotation

Genes annotated directly (1):
- cntnap1.L (contactin associated protein 1 L homeolog): located in, IEA

GO term: paranodal junction
A highly specialized cell-cell junction found in vertebrates, which forms between a neuron and a glial cell, and has structural similarity to Drosophila septate junctions. It flanks the node of Ranvier in myelinated nerve and electrically isolates the myelinated from unmyelinated nerve segments and physically separates the voltage-gated sodium channels at the node from the cluster of potassium channels underneath the myelin sheath.
Identifier: GO:0033010
Synonyms: axoglial septate junction; paranodal axoglial junction; paranodal septate junction
Parent terms: is a cell-cell junction
